Blakeslea trispora: curated Gene Ontology annotations
Source: UniProt-GOA
Evidence codes: IDA direct assay

carotene biosynthetic process (biological process, GO:0016120)
- carB (Phytoene desaturase): involved in, IDA PMID:15345447
- carRA (Bifunctional lycopene cyclase/phytoene synthase): involved in, IDA PMID:15345447

15-cis-phytoene synthase activity (molecular function, GO:0046905)
- carRA: enables, IDA PMID:15345447

lycopene beta cyclase activity (molecular function, GO:0045436)
- carRA: enables, IDA PMID:15345447

phytoene dehydrogenase activity (molecular function, GO:0016166)
- carB: enables, IDA PMID:15345447
